Relations of Homo sapiens ZDHHC13 in MSigDB transcription factor motif sets, through Pathway Commons

ZDHHC13 has its expression controlled by LEF1; SREBF1.